Organism: Homo sapiens
Source: Gene Ontology annotations
Aspect: biological process
Evidence codes: IDA direct assay; IEA electronic annotation; IMP mutant phenotype; ISS sequence or structural similarity

Genes annotated directly (4):
- RHNO1 (RAD9-HUS1-RAD1 interacting nuclear orphan 1): involved in, IMP PMID:20811708
- RRM2B (ribonucleotide reductase regulatory TP53 inducible subunit M2B): involved in, IDA PMID:11517226; IEA
- RRM1 (ribonucleotide reductase catalytic subunit M1): involved in, IDA PMID:11517226; IEA
- SOX15 (SRY-box transcription factor 15): involved in, IEA; ISS PMID:17363903

Complexes and other annotated entities (1):
- Ribonucleoside-diphosphate reductase RR1 complex, RRM2B variant: involved in, IDA PMID:11517226

GO term: positive regulation of G0 to G1 transition
A cell cycle process that activates or increases the rate or extent of the transition from the G0 quiescent state to the G1 phase.
Identifier: GO:0070318
Parent terms: is a regulation of G0 to G1 transition; is a positive regulation of cell cycle process
Regulates: positively regulates G0 to G1 transition
